GO term: negative regulation of vascular associated smooth muscle cell dedifferentiation
Species: Homo sapiens
Database: Gene Ontology annotations
Description: Any process that stops, prevents or reduces the frequency, rate or extent of vascular smooth muscle cell dedifferentiation.
Identifier: GO:1905175
Synonyms: down regulation of vascular smooth muscle cell dedifferentiation; down-regulation of vascular smooth muscle cell dedifferentiation; downregulation of vascular smooth muscle cell dedifferentiation; negative regulation of vascular smooth muscle cell dedifferentiation
Parent terms: is a negative regulation of cellular process; is a negative regulation of developmental process; is a regulation of vascular associated smooth muscle cell dedifferentiation
Regulates: negatively regulates vascular associated smooth muscle cell dedifferentiation
Aspect: biological process
Evidence codes: IDA direct assay; ISS sequence or structural similarity

Genes annotated directly (2):
- MIR182 (microRNA 182): involved in, IDA PMID:28259995
- MIR145 (microRNA 145): involved in, ISS
